# WWTR1 (WW domain containing transcription regulator 1)

Organism: Homo sapiens
Source: RegNetwork

Targets (6):
ASNS, LTBR, IGFBP1, SMAD3, BAX, BAK1
